Organism: Homo sapiens
Source: Harmonizome dataset PFOCR Pathway Figure Associations 2024
Set type: pathway
Association: protein-pathway associations extracted from figures in published literature
Measurement: association by literature curation

Genes (7):
- CAT (catalase)
- UGP2 (UDP-glucose pyrophosphorylase 2)
- NACA (nascent polypeptide associated complex subunit alpha)
- PRX (periaxin)
- SOD2 (superoxide dismutase 2)
- GAPDH (glyceraldehyde-3-phosphate dehydrogenase)
- UGDH (UDP-glucose 6-dehydrogenase)

Gene set: PMC10886236__F4
Heatmap of the pathway of glycolysis, antioxidant enzymes, and ascorbate–glutathione cycle (Pathway Figure Optical Character Recognition, )
Study: PMC10886236
Link: https://pfocr.wikipathways.org/figures/PMC10886236__F4.html
